# core mediator complex

Organism: Homo sapiens
Source: Harmonizome dataset COMPARTMENTS Text-mining Protein Localization Evidence Scores
Set type: cellular component
Association: protein-cellular component associations from automated text-mining of biomedical literature
Measurement: association by text-mining

A protein complex that interacts with the carboxy-terminal domain of the largest subunit of RNA polymerase II and plays an active role in transducing the signal from a transcription factor to the transcriptional machinery. The core mediator complex has a stimulatory effect on basal transcription, and contains most of the same subdomains as the larger form of mediator complex -- a head domain comprising proteins known in Saccharomyces as Srb2, -4, and -5, Med6, -8, and -11, and Rox3 proteins; a middle domain comprising Med1, -4, and -7, Nut1 and -2, Cse2, Rgr1, Soh1, and Srb7 proteins; and a tail consisting of Gal11p, Med2p, Pgd1p, and Sin4p -- but lacks the regulatory subcomplex comprising Ssn2, -3, and -8, and Srb8 proteins. Metazoan core mediator complexes have similar modular structures and include homologs of yeast Srb and Med proteins. (Gene Ontology, GO_0070847)

Genes (20):
CDK8, MED12, SUPT7L, CCNC, CDK19, MED13, MED17, MED16, TRRAP, MED15, BAZ1A, CDK11A, DHDH, TPH1, KAT2B, PF4, SOX2, CCL3, NANOG, TERT
